VDR 22108803 ChIP-Seq LS180 Human
Homo sapiens, Enrichr library ChEA 2022

Study: PMID:22108803
Set type: target genes near binding peaks of a transcription factor in ChIP experiments
Resource: https://maayanlab.cloud/chea3/

Genes (103):
- DNAJB13 (DnaJ heat shock protein family (Hsp40) member B13)
- LRRC69 (leucine rich repeat containing 69)
- ETV1 (ETS variant transcription factor 1)
- AADAT (aminoadipate aminotransferase)
- SLC16A7 (solute carrier family 16 member 7)
- ZNF507 (zinc finger protein 507)
- ATP6V1G3 (ATPase H+ transporting V1 subunit G3)
- ARL6IP6 (ARF like GTPase 6 interacting protein 6)
- PIWIL1 (piwi like RNA-mediated gene silencing 1)
- SNX16 (sorting nexin 16)
- PBX1 (PBX homeobox 1)
- CYP26C1 (cytochrome P450 family 26 subfamily C member 1)
- AEBP2 (AE binding protein 2)
- GNS (glucosamine (N-acetyl)-6-sulfatase)
- ZNF717 (zinc finger protein 717)
- MYT1L (myelin transcription factor 1 like)
- KCNV1 (potassium voltage-gated channel modifier subfamily V member 1)
- GNAI3 (G protein subunit alpha i3)
- OR4A47 (olfactory receptor family 4 subfamily A member 47)
- USP14 (ubiquitin specific peptidase 14)
- RPSA2 (ribosomal protein SA 2)
- MAF (MAF bZIP transcription factor)
- PLD1 (phospholipase D1)
- G2E3 (G2/M-phase specific E3 ubiquitin protein ligase)
- NRSN1 (neurensin 1)
- BPY2C (basic charge Y-linked 2C)
- FRG1 (FSHD region gene 1)
- AUTS2 (activator of transcription and developmental regulator AUTS2)
- HTR1A (5-hydroxytryptamine receptor 1A)
- SAMD4B (sterile alpha motif domain containing 4B)
- B3GNT7 (UDP-GlcNAc:betaGal beta-1,3-N-acetylglucosaminyltransferase 7)
- ADAT2 (adenosine deaminase tRNA specific 2)
- ZNF266 (zinc finger protein 266)
- GPR174 (G protein-coupled receptor 174)
- MAGEC2 (MAGE family member C2)
- KCNIP4 (potassium voltage-gated channel interacting protein 4)
- RNF133 (ring finger protein 133)
- SPRY3 (sprouty RTK signaling antagonist 3)
- FAM53A (family with sequence similarity 53 member A)
- UQCRB (ubiquinol-cytochrome c reductase binding protein)
- TGM3 (transglutaminase 3)
- ZNF716 (zinc finger protein 716)
- PRDM5 (PR/SET domain 5)
- CCT8L2 (chaperonin containing TCP1 subunit 8 like 2)
- INPP5E (inositol polyphosphate-5-phosphatase E)
- CDH8 (cadherin 8)
- FAM47B (family with sequence similarity 47 member B)
- DUSP10 (dual specificity phosphatase 10)
- MAP3K9 (mitogen-activated protein kinase kinase kinase 9)
- OR6K6 (olfactory receptor family 6 subfamily K member 6)
- MALL (mal, T cell differentiation protein like)
- NAA30 (N-alpha-acetyltransferase 30, NatC catalytic subunit)
- TMSB4Y (thymosin beta 4 Y-linked)
- KIF5B (kinesin family member 5B)
- APOB (apolipoprotein B)
- ABCD4 (ATP binding cassette subfamily D member 4)
- NSMCE2 (NSE2 SUMO ligase component of SMC5/6 complex)
- SEC16B (SEC16 homolog B, endoplasmic reticulum export factor)
- HTR1E (5-hydroxytryptamine receptor 1E)
- VPS37C (VPS37C subunit of ESCRT-I)
- BBS4 (Bardet-Biedl syndrome 4)
- TMEM33 (transmembrane protein 33)
- FOLH1 (folate hydrolase 1)
- TM2D1 (TM2 domain containing 1)
- CALB1 (calbindin 1)
- SPIN4 (spindlin family member 4)
- RIPPLY2 (ripply transcriptional repressor 2)
- ABCA13 (ATP binding cassette subfamily A member 13)
- XKR3 (XK related 3)
- AP2A2 (adaptor related protein complex 2 subunit alpha 2)
- PPP1R12B (protein phosphatase 1 regulatory subunit 12B)
- VIT (vitrin)
- CDKN3 (cyclin dependent kinase inhibitor 3)
- NR2E3 (nuclear receptor subfamily 2 group E member 3)
- LIMS1 (LIM zinc finger domain containing 1)
- MUC6 (mucin 6, oligomeric mucus/gel-forming (gene/pseudogene))
- TRAT1 (T cell receptor associated transmembrane adaptor 1)
- GRIA1 (glutamate ionotropic receptor AMPA type subunit 1)
- COPS8 (COP9 signalosome subunit 8)
- ADAMTS9 (ADAM metallopeptidase with thrombospondin type 1 motif 9)
- GFM2 (GTP dependent ribosome recycling factor mitochondrial GFM2)
- SCN10A (sodium voltage-gated channel alpha subunit 10)
- FAM86B2 (family with sequence similarity 86 member B2)
- TCEA3 (transcription elongation factor A3)
- MMADHC (metabolism of cobalamin associated D)
- FZD10 (frizzled class receptor 10)
- ZPLD1 (zona pellucida like domain containing 1)
- SYTL4 (synaptotagmin like 4)
- NUDCD1 (NudC domain containing 1)
- TNNI3K (TNNI3 interacting kinase)
- HYAL4 (hyaluronidase 4)
- PLCL1 (phospholipase C like 1 (inactive))
- SEMA4A (semaphorin 4A)
- LRIT3 (leucine rich repeat, Ig-like and transmembrane domains 3)
- DACT1 (dishevelled binding antagonist of beta catenin 1)
- KLF4 (KLF transcription factor 4)
- EID2 (EP300 interacting inhibitor of differentiation 2)
- MYLK4 (myosin light chain kinase family member 4)
- TANK (TRAF family member associated NFKB activator)
- NOTCH4 (notch receptor 4)
- OR4A5 (olfactory receptor family 4 subfamily A member 5)
- SPATA18 (spermatogenesis associated 18)
- RUMY4 (RUMY family member 4)
